neutral amino acid transmembrane transporter activity
Homo sapiens, miEAA, miRPathDB GO Molecular function mature

microRNAs (6):
- hsa-miR-24-1-5p
- hsa-miR-6821-5p
- hsa-miR-4711-5p
- hsa-miR-30a-5p
- hsa-miR-6835-3p
- hsa-miR-24-2-5p
